Organism: Homo sapiens
Source: Harmonizome dataset GO Biological Process Annotations 2025
Set type: biological process
Association: gene-biological process associations from curated gene annotations
Measurement: association by literature curation

Genes (10):
NPRL2, GUCY2D, GUCY2F, GUCY1B1, NPPA, GUCY1A1, NPPC, GUCY2C, NPR1, NPPB

Gene list: cGMP biosynthetic process
The chemical reactions and pathways resulting in the formation of cyclic GMP, guanosine 3',5'-phosphate. (Gene Ontology, GO_0006182)
Link: http://amigo.geneontology.org/amigo/term/GO:0006182
